# T cell lineage commitment

Organism: Mus musculus
Source: Gene Ontology annotations
Aspect: biological process
Evidence codes: IMP mutant phenotype

The process in which a lymphoid progenitor cell becomes committed to becoming any type of T cell.

Genes annotated directly (7):
- Tcra (T cell receptor alpha chain): acts upstream of or within, IMP (occurs in T cell; occurs in thymus) PMID:11120788
- Il7 (interleukin 7): acts upstream of or within, IMP (occurs in T cell; occurs in thymus) PMID:9252127
- Foxn1 (forkhead box N1): involved in, IMP PMID:24184560
- Bcl2 (B cell leukemia/lymphoma 2): acts upstream of or within, IMP (occurs in T cell; occurs in spleen) PMID:8788039
- Trp53 (transformation related protein 53): acts upstream of or within, IMP (occurs in T cell; occurs in spleen) PMID:8788039; IMP (occurs in T cell; occurs in thymus) PMID:8788039; IMP (occurs in T cell; occurs in bone marrow) PMID:8788039
- Prkdc (protein kinase, DNA activated, catalytic polypeptide): acts upstream of or within, IMP (occurs in T cell; occurs in spleen) PMID:8788039; IMP (occurs in T cell; occurs in thymus) PMID:8788039; IMP (occurs in T cell; occurs in bone marrow) PMID:8788039
- Rag2 (recombination activating gene 2): acts upstream of or within, IMP (occurs in T cell; occurs in spleen) PMID:8788039; IMP (occurs in T cell; occurs in thymus) PMID:8788039; IMP (occurs in T cell; occurs in bone marrow) PMID:8788039

Further genes annotated to more specific terms (24):
- Scart1 (scavenger receptor family member expressed on T cells 1)
- Shh (sonic hedgehog signaling molecule)
- Scart2 (scavenger receptor family member expressed on T cells 2)
- Foxp3 (forkhead box P3)
- Ctsl (cathepsin L)
- Rhoa (ras homolog family member A)
- Braf (B-Raf proto-oncogene, serine/threonine kinase)
- Kctd9 (potassium channel tetramerisation domain containing 9)
- Otud5 (OTU domain containing 5)
- Irf4 (interferon regulatory factor 4)
- Tbx21 (T-box 21)
- Il4 (interleukin 4)
- Il6 (interleukin 6)
- Il6ra (interleukin 6 receptor, alpha)
- Slamf6 (SLAM family member 6)
- Stat6 (signal transducer and activator of transcription 6)
- Stat3 (signal transducer and activator of transcription 3)
- Batf (basic leucine zipper transcription factor, ATF-like)
- Tox (thymocyte selection-associated high mobility group box)
- Ly9 (lymphocyte antigen 9)
- Tgfb1 (transforming growth factor, beta 1)
- Cyld (CYLD lysine 63 deubiquitinase)
- Mtor (mechanistic target of rapamycin kinase)
- Spn (sialophorin)

Identifier: GO:0002360
Synonyms: T lymphocyte lineage commitment; T-cell lineage commitment; T-lymphocyte lineage commitment
Parent terms: is a cell fate commitment; part of T cell differentiation
Child terms with annotated genes: alpha-beta T cell lineage commitment (20); gamma-delta T cell lineage commitment (2); CD4-positive or CD8-positive, alpha-beta T cell lineage commitment (21)
